Disease: methylmalonic aciduria, cblA type
Species: Homo sapiens
Database: GenCC gene-disease validity submissions
Identifier: MONDO:0009613

Genes (1):
- MMAA (metabolism of cobalamin associated A): definitive (autosomal recessive, Ambry Genetics); definitive (autosomal recessive, ClinGen) PMID:12438653 PMID:15523652; strong (autosomal recessive, Labcorp Genetics (formerly Invitae)) PMID:15523652 PMID:15781192; definitive (autosomal recessive, Myriad Women's Health); 4 more
